Organism: Xenopus laevis
Source: Gene Ontology annotations
Aspect: molecular function
Evidence codes: IEA electronic annotation

Genes annotated directly (1):
- hemk1.L (HemK methyltransferase family member 1 L homeolog): enables, IEA

GO term: peptide chain release factor N(5)-glutamine methyltransferase activity
Catalysis of the reaction: L-glutaminyl-[peptide chain release factor] + S-adenosyl-L-methionine = N(5)-methyl-L-glutaminyl-[peptide chain release factor] + S-adenosyl-L-homocysteine + H+.
Identifier: GO:0102559
Parent terms: is a protein-glutamine N-methyltransferase activity
